GO term: GPI anchor remodelling
Species: Gallus gallus
Database: Gene Ontology annotations
Description: Any process leading to the modification of the GPI-anchor after its transfer and attachment to a protein.
Identifier: GO:0120574
Parent terms: is a protein maturation; part of GPI anchored protein biosynthesis
Aspect: biological process
Evidence codes: IEA electronic annotation; ISS sequence or structural similarity

Genes annotated directly (2):
- PGAP3 (post-GPI attachment to proteins 3): involved in, IEA
- MPPE1 (metallophosphoesterase 1): involved in, ISS
